GO term: positive regulation of melanin biosynthetic process
Species: Pseudomonas aeruginosa PAO1
Database: Gene Ontology annotations
Description: Any process that activates or increases the rate or extent of the chemical reactions and pathways resulting in the formation of melanin.
Identifier: GO:0048023
Synonyms: positive regulation of melanin anabolism; positive regulation of melanin biosynthesis; positive regulation of melanin formation; positive regulation of melanin synthesis; up regulation of melanin biosynthetic process; up-regulation of melanin biosynthetic process
Parent terms: is a regulation of melanin biosynthetic process; is a positive regulation of secondary metabolite biosynthetic process
Regulates: positively regulates melanin biosynthetic process
Aspect: biological process
Evidence codes: IMP mutant phenotype

Genes annotated directly (1):
- PA3133 (transcriptional regulator): involved in, IMP PMID:29146265
